Relations of Homo sapiens MBP in curated interaction databases, through Pathway Commons

MBP interacts with ABL1 (BioGRID) [PMID 19470755]; ACTB (HPRD) [PMID 16049941]; ADRB2 (IntAct/BioGRID) [PMID 28298427]; AKT1 (HPRD) [PMID 15784622]; APBB1 (HPRD) [PMID 16049941]; APP (IntAct/HPRD) [PMID 16049941, 32814053]; APTX (IntAct/BioGRID/HPRD) [PMID 16713569]; ARHGAP24 (BioGRID) [PMID 36168627]; ATN1 (IntAct/BioGRID/HPRD) [PMID 16713569]; ATXN1 (IntAct/BioGRID/HPRD) [PMID 16713569]; AURKA (BioGRID) [PMID 20596670]; BMP2K (HPRD) [PMID 11500515]; CALM1 (DIP) [PMID 22405011]; CALM2 (IntAct/DIP) [PMID 22405011]; CALM3 (DIP) [PMID 22405011]; CCR1 (IntAct/BioGRID) [PMID 28298427]; CD74 (IntAct) [PMID 21131964]; CDK1 (BioGRID) [PMID 17906618]; CDK5 (BioGRID) [PMID 17906618]; CDK7 (BioGRID) [PMID 15328539]; CDK8 (BioGRID) [PMID 15328539]; CDK9 (BioGRID) [PMID 8170997, 15328539]; CLK1 (HPRD) [PMID 8798720]; CRYAB (HPRD) [PMID 16049941]; CTDSP1 (IntAct/BioGRID/HPRD) [PMID 14743429, 25416956, 28514442, 31515488, 32296183, 33961781].
MBP interacts with CTDSP2 (BioGRID) [PMID 33961781]; CTDSPL (IntAct/BioGRID) [PMID 28514442, 32296183, 33961781]; CTSD (BioGRID) [PMID 31184779]; DDX54 (BioGRID) [PMID 23239230]; DNM1 (HPRD) [PMID 16049941]; DUSP22 (BioGRID) [PMID 33961781]; DYRK1B (HPRD) [PMID 10910078]; EEA1 (BioGRID) [PMID 31184779]; FBXO34 (BioGRID) [PMID 36285453]; GFAP (HPRD) [PMID 16049941]; GRM8 (BioGRID) [PMID 22968126]; HIPK2 (BIND/BioGRID) [PMID 11120354, 15897882]; HLA-DMA (IntAct) [PMID 21131964, 23260142]; HLA-DMB (IntAct) [PMID 21131964]; HLA-DRA (BIND/IntAct/BioGRID/HPRD) [PMID 9782128, 11080454, 11163233, 15821740, 16079912, 21131964 and 1 more]; HLA-DRB1 (IntAct/HPRD) [PMID 9782128, 21131964]; HLA-DRB5 (BIND) [PMID 11080454, 11163233, 16079912]; HNRNPL (BioGRID) [PMID 28611215]; HRAS (BioGRID) [PMID 30639242]; HSP90AA1 (HPRD) [PMID 16049941]; HSPA8 (HPRD) [PMID 16049941]; IDE (IntAct/BioGRID) [PMID 28514442, 33961781]; IFNA21 (BioGRID) [PMID 33961781]; IKBKE (BioGRID) [PMID 17599067]; ILK (BioGRID) [PMID 11402068].
MBP interacts with IPO7 (HPRD) [PMID 10523312]; IRAK1 (HPRD) [PMID 10346818]; IRAK4 (BioGRID) [PMID 15927069]; KCNH5 (BioGRID) [PMID 18458804]; LAMP1 (BioGRID) [PMID 31184779]; LIMK1 (BioGRID) [PMID 8537403]; LIMK2 (BioGRID) [PMID 8537403]; LRRK2 (BioGRID) [PMID 16269541, 17260967, 17584768, 17706965, 19826009, 21806997]; MAG (HPRD) [PMID 12237860]; MAP2K1 (BioGRID) [PMID 8617731]; MAP3K1 (BioGRID) [PMID 12624112]; MAP3K3 (BioGRID) [PMID 24975362]; MAP3K5 (BioGRID/HPRD) [PMID 16049941, 19293155]; MAPK1 (BIND/IntAct/BioGRID/HPRD) [PMID 8846788, 9596579, 9792705, 10371216, 10464310, 10958680 and 11 more]; MAPK11 (BioGRID/HPRD) [PMID 15728454, 17906618]; MAPK12 (BioGRID) [PMID 17906618]; MAPK13 (BioGRID/HPRD) [PMID 9207191, 17906618]; MAPK14 (BioGRID/HPRD) [PMID 10708586, 10978313, 12429732, 15728454, 17906618]; MAPK15 (HPRD) [PMID 11875070]; MAPK3 (BioGRID/HPRD) [PMID 10339476, 11570821, 14530346, 17906618, 19910486, 21924351]; MAPK8 (BioGRID) [PMID 10978313]; MAPKAPK5 (HPRD) [PMID 9628874]; MAPT (IntAct) [PMID 35063084]; MELK (BioGRID/HPRD) [PMID 16216881]; MICU2 (HPRD) [PMID 11124993].
MBP interacts with MKNK1 (HPRD) [PMID 9155018]; MMP7 (HPRD) [PMID 8786845]; MRPL34 (BioGRID) [PMID 12624112]; MYH6 (IntAct/BioGRID) [PMID 26496610]; NCK1 (IntAct/BioGRID) [PMID 31980649]; NCK2 (HPRD) [PMID 15784622]; NEFL (HPRD) [PMID 16049941]; NEIL3 (BioGRID) [PMID 35031058]; NEK2 (BIND) [PMID 16184168]; NEK9 (HPRD) [PMID 11864968]; NLN (IntAct/BioGRID) [PMID 28514442, 33961781]; NMT1 (BioGRID) [PMID 33961781]; NSF (HPRD) [PMID 16049941]; PAK1 (HPRD) [PMID 14579272, 15784622]; PAM (BioGRID) [PMID 22968126]; PBK (IntAct) [PMID 10779557]; PDE1A (BioGRID) [PMID 22968126]; PDGFRL (IntAct/BioGRID) [PMID 24412244]; PGAM1 (HPRD) [PMID 16049941]; PKN1 (BioGRID) [PMID 15791647]; PLEKHF2 (IntAct/BioGRID) [PMID 32296183]; PLP1 (BioGRID/HPRD) [PMID 2467009, 6083474]; POLR1G (HPRD) [PMID 11683387]; PPIA (HPRD) [PMID 16049941]; PPP2R5C (BioGRID) [PMID 15380617].
MBP interacts with PRKACA (HPRD) [PMID 2413024]; PRKCA (BIND/BioGRID/HPRD) [PMID 2413024, 10383403, 15927069]; PRKCB (BioGRID) [PMID 24681954]; PRKCD (BIND/BioGRID/HPRD) [PMID 10383403, 11964256, 12097319]; PRKCI (BIND/BioGRID/HPRD) [PMID 10383403, 21315177]; PRKCZ (BIND/BioGRID/HPRD) [PMID 10383403, 17639074, 21315177]; PRKDC (BioGRID) [PMID 15147269]; PRMT1 (HPRD) [PMID 4924231]; PRMT5 (BioGRID/HPRD) [PMID 11152681]; PRNP (IntAct) [PMID 28671123]; PTAFR (IntAct/BioGRID) [PMID 28298427]; PTPRA (BioGRID) [PMID 23532252]; RAF1 (BioGRID) [PMID 15886202]; RIGI (BioGRID) [PMID 23264040]; ROBO1 (BioGRID) [PMID 22968126]; ROCK1 (BIND) [PMID 15797222]; ROCK2 (BIND) [PMID 15797222]; RPS6KA5 (BioGRID/HPRD) [PMID 9873047]; RPS6KA6 (BioGRID) [PMID 22939629]; RTN4 (HPRD) [PMID 12377379]; RXRB (IntAct) [PMID 20195357]; SCD (BioGRID) [PMID 22968126]; SORBS2 (HPRD) [PMID 15784622]; SPON1 (HPRD) [PMID 14594813]; SPTAN1 (HPRD) [PMID 16049941].
MBP interacts with SQSTM1 (BioGRID) [PMID 14702098]; SRPK1 (HPRD) [PMID 10390541]; STK16 (HPRD) [PMID 10947953]; STK26 (HPRD) [PMID 11641781]; STK3 (BioGRID) [PMID 20212043]; STK39 (BioGRID/HPRD) [PMID 10980603]; STK4 (HPRD) [PMID 7665586]; STOML1 (BIND) [PMID 10383403]; STXBP1 (HPRD) [PMID 16049941]; TBK1 (BioGRID) [PMID 17599067]; TLK1 (BioGRID/HPRD) [PMID 10523312, 12955071]; TRAF6 (HPRD) [PMID 10346818]; TRPM7 (BioGRID) [PMID 14594813]; TSC1 (IntAct/BioGRID) [PMID 21653829]; TSSK6 (BioGRID) [PMID 15870294]; TUBB (HPRD) [PMID 16049941]; UCHL1 (HPRD) [PMID 16049941]; ULK1 (BioGRID) [PMID 18936157, 23524951]; UNG (HPRD) [PMID 16049941]; VIRMA (BioGRID) [PMID 29507755]; YWHAZ (HPRD) [PMID 16049941]; ZER1 (BioGRID) [PMID 33961781]; ZRANB1 (BioGRID) [PMID 35944360].